# Hsp90 protein binding

Organism: Caenorhabditis elegans
Source: Gene Ontology annotations
Aspect: molecular function
Evidence codes: IBA biological aspect of ancestor; IEA electronic annotation; IPI physical interaction

Binding to Hsp90 proteins, any of a group of heat shock proteins around 90kDa in size.

Genes annotated directly (9):
- daf-41 (Co-chaperone protein daf-41): enables, IEA; IBA
- clk-2 (Telomere length regulation protein clk-2): enables, IBA
- ebax-1 (SWIM-type domain-containing protein): enables, IPI with hsp-90 PMID:24012004
- pcrg-1 (Parkin coregulated gene protein homolog): enables, IBA
- unc-45 (UNC-45/Cro1/She4 central domain-containing protein): enables, IBA
- pph-5 (Serine/threonine specific protein phosphatases domain-containing protein;Serine/threonine-protein phosphatase 5): enables, IPI with hsp-90 PMID:26593036
- sti-1 (Stress-induced-phosphoprotein 1): enables, IPI with hsp-1 PMID:19467242
- ttc-4 (Cns1/TTC4 wheel domain-containing protein): enables, IEA; IBA
- fkb-6 (peptidylprolyl isomerase): enables, IPI with hsp-90 PMID:17610845

Identifier: GO:0051879
Synonyms: Hsp90 binding; Hsp90 class protein binding
Parent terms: is a heat shock protein binding
